Organism: Homo sapiens
Source: Harmonizome dataset GeneSigDB Published Gene Signatures
Set type: PubMedID
Association: gene-PubMedID associations by PubMedID of publication reporting gene signature
Measurement: association by data aggregation

Genes (82):
ABCB1 ABCC2 AKR1C1 ALDH1A1 AREG ASB2 BABAM2 BCL2 CA2 CDH13 CDK6 CDKN1A CDKN1B CLDN2 COL6A1 COL7A1 CTNNB1 CXCL14 CXXC5 CYP3A43 CYP3A5 CYP3A7 DAPK1 DDX17 DKK3
DPYSL3 EDN1 FBXO32 FGFR1 FN1 FOSL2 FOXF2 FZD2 GLDC GPNMB H1-0 HS3ST3A1 HYAL1 IGFBP3 IGFBP7 IL1A IL6 IMPA2 IQGAP2 KCNMB4 KYNU LAMA4 LGALS3 LOXL1 MAP3K1
MAP3K14 MITF NME5 NR4A2 NTS NTSR1 NUAK1 PCSK5 PLK2 PLXDC2 PMEPA1 POU4F1 RBPMS RSPO3 RUNX1T1 SERPINA6 SFRP1 SIK1 SOD2 SPARC STAT4 TERF2IP TGFB2 TM4SF4 TMSB15A
TNFAIP6 TRIB1 TSPAN2 UCHL1 UGCG VAMP5 VEGFA

Gene set: 19462257-Table2
Study: PMID:19462257
Link: http://genesigdb.org/genesigdb/signaturedetail.jsp?signatureId=19462257-Table2
